50 genes involved in SARS-CoV-2 entry from genome-wide CRISPR screen of Zhu et al.
Homo sapiens, Enrichr library COVID-19 Related Gene Sets 2021

Set type: gene sets from coronavirus studies: infection signatures, host interactors and screen hits
Resource: https://maayanlab.cloud/covid19/

Genes (49):
- AAK1 (AP2 associated kinase 1)
- ACE2 (angiotensin converting enzyme 2)
- ALCAM (activated leukocyte cell adhesion molecule)
- ARL6 (ARF like GTPase 6)
- ATAD1 (ATPase family AAA domain containing 1)
- ATF4 (activating transcription factor 4)
- AXL (AXL receptor tyrosine kinase)
- B4GALT6 (beta-1,4-galactosyltransferase 6)
- CA9 (carbonic anhydrase 9)
- CDC50A (cell division cycle 50 P4-ATPase accessory subunit A)
- CLDN6 (claudin 6)
- CLEC4G (C-type lectin domain family 4 member G)
- CLEC5A (C-type lectin domain containing 5A)
- CPLX1 (complexin 1)
- CTSL (cathepsin L)
- DESI2 (desumoylating isopeptidase 2)
- EGR2 (early growth response 2)
- EPHB1 (EPH receptor B1)
- GGT1 (gamma-glutamyltransferase 1)
- GPM6B (glycoprotein M6B)
- HMSD (histocompatibility minor serpin domain containing)
- ICAM2 (intercellular adhesion molecule 2)
- LDLRAD3 (low density lipoprotein receptor class A domain containing 3)
- LMLN (leishmanolysin like peptidase)
- LYPD1 (LY6/PLAUR domain containing 1)
- MASP1 (MBL associated serine protease 1)
- MXRA8 (matrix remodeling associated 8)
- NPEPL1 (aminopeptidase like 1)
- OR10G7 (olfactory receptor family 10 subfamily G member 7)
- P2RX1 (purinergic receptor P2X 1)
- PRDX5 (peroxiredoxin 5)
- PRSS58 (serine protease 58)
- PRTN3 (proteinase 3)
- RAET1L (retinoic acid early transcript 1L)
- SLC5A10 (solute carrier family 5 member 10)
- SLCO4C1 (solute carrier organic anion transporter family member 4C1)
- STAMBPL1 (STAM binding protein like 1)
- TCHP (trichoplein keratin filament binding)
- TFPI (tissue factor pathway inhibitor)
- TMEM106A (transmembrane protein 106A)
- TMPRSS15 (transmembrane serine protease 15)
- TMPRSS2 (transmembrane serine protease 2)
- TMPRSS9 (transmembrane serine protease 9)
- TPP2 (tripeptidyl peptidase 2)
- TRABD2B (TraB domain containing 2B)
- UHRF1 (ubiquitin like with PHD and ring finger domains 1)
- USP18 (ubiquitin specific peptidase 18)
- YME1L1 (YME1 like 1 ATPase)
- ZMAT1 (zinc finger matrin-type 1)
